WP57 Signal Transduction of S1P
Mus musculus, miEAA, miRWalk Pathways mature

microRNAs (18):
- mmu-miR-541-5p
- mmu-miR-17-5p
- mmu-miR-223-3p
- mmu-miR-181a-5p
- mmu-miR-15a-5p
- mmu-miR-30e-5p
- mmu-miR-101a-3p
- mmu-miR-9-5p
- mmu-miR-149-5p
- mmu-miR-34b-5p
- mmu-miR-362-5p
- mmu-let-7b-5p
- mmu-miR-709
- mmu-miR-340-5p
- mmu-miR-324-3p
- mmu-miR-136-5p
- mmu-miR-19b-3p
- mmu-miR-451a
